# chromatin DNA binding

Organism: Canis lupus familiaris
Source: Gene Ontology annotations
Aspect: molecular function
Evidence codes: IBA biological aspect of ancestor; IEA electronic annotation

Binding to DNA that is assembled into chromatin.

Genes annotated directly (1):
- PWP1 (PWP1 homolog, endonuclein): enables, IBA

Genes annotated directly: enables, IEA (38):
- KDM3B (lysine demethylase 3B)
- H1-0 (H1.0 linker histone)
- MYOD1 (myogenic differentiation 1)
- HDAC3 (histone deacetylase 3)
- TOX2 (TOX high mobility group box family member 2)
- STAT3 (signal transducer and activator of transcription 3)
- RELA (RELA proto-oncogene, NF-kB subunit)
- GLI2 (GLI family zinc finger 2)
- MACROH2A2 (macroH2A.2 histone)
- NOTCH1 (notch receptor 1)
- KDM3A (lysine demethylase 3A)
- RXRB (retinoid X receptor beta)
- PRDM14 (PR/SET domain 14)
- ATOH1 (atonal bHLH transcription factor 1)
- CEBPB (CCAAT enhancer binding protein beta)
- RARA (retinoic acid receptor alpha)
- JMJD1C (jumonji domain containing 1C)
- SRF (serum response factor)
- MACROH2A1 (macroH2A.1 histone)
- GATA1 (GATA binding protein 1)
- PER1 (period circadian regulator 1)
- VAX1 (ventral anterior homeobox 1)
- NEUROG3 (neurogenin 3)
- MYOG (myogenin)
- EZH2 (enhancer of zeste 2 polycomb repressive complex 2 subunit)
- H1-4 (H1.4 linker histone, cluster member)
- SIRT6 (sirtuin 6)
- RUVBL2 (RuvB like AAA ATPase 2)
- CLOCK (clock circadian regulator)
- DDX17 (DEAD-box helicase 17)
- GRHL3 (grainyhead like transcription factor 3)
- THRA (thyroid hormone receptor alpha)
- OGT (O-linked N-acetylglucosamine (GlcNAc) transferase)
- FOXC2 (forkhead box C2)
- FOXO3 (forkhead box O3)
- TBR1 (T-box brain transcription factor 1)
- POLE3 (DNA polymerase epsilon 3, accessory subunit)
- DHX9 (DExH-box helicase 9)

Genes annotated directly: enables, IBA; IEA (19):
- A0A8I3MNU8
- TOX4 (TOX high mobility group box family member 4)
- KDM6B (lysine demethylase 6B)
- A0A8I3PR81
- LEMD3 (LEM domain containing 3)
- CREBBP (CREB binding protein)
- ATRX (ATRX chromatin remodeler)
- EP300 (E1A binding protein p300)
- SBNO2 (strawberry notch homolog 2)
- TOX (thymocyte selection associated high mobility group box)
- WBP2 (WW domain binding protein 2)
- KDM6A (lysine demethylase 6A)
- SBNO1 (strawberry notch homolog 1)
- UTY (tetratricopeptide repeat protein)
- LEMD2 (LEM domain nuclear envelope protein 2)
- WBP2NL (WBP2 N-terminal like)
- TOX3 (TOX high mobility group box family member 3)
- HR (HR lysine demethylase and nuclear receptor corepressor)
- SUZ12 (SUZ12 polycomb repressive complex 2 subunit)

Further genes annotated to more specific terms (35):
- H1-3 (H1.3 linker histone, cluster member)
- A0A8I3Q9V1
- A0A8I3PEX4
- A0A8I3Q4H5
- A0A8I3PB03
- A0A8I3N458
- A0A8I3MSA4
- A0A8I3MB42
- A0A8I3MXU4
- A0A8I3PQD1
- HMGN1 (high mobility group nucleosome binding domain 1)
- A0A8I3NAV7
- A0A8I3NSI4
- A0A8I3Q7B3
- SMARCE1 (SWI/SNF related, matrix associated, actin dependent regulator of chromatin, subfamily e, member 1)
- A0A8I3Q811
- HMGN4 (high mobility group nucleosomal binding domain 4)
- A0A8I3Q546
- LOC119876617 (non-histone chromosomal protein HMG-17-like)
- A0A8I3N8M3
- H1-5 (H1.5 linker histone, cluster member)
- A0A8I3PE08
- A0A8I3P6E0
- HMGN2 (high mobility group nucleosomal binding domain 2)
- A0A8I3MLY3
- A0A8I3NNQ0
- A0A8I3PMJ3
- LOC119871538 (non-histone chromosomal protein HMG-17-like)
- HMGN3 (high mobility group nucleosomal binding domain 3)
- A0A8I3PQF5
- CTCF (CCCTC-binding factor)
- MSL2 (MSL complex subunit 2)
- A0A8I3MGW2
- A0A8I3PNY9
- A0A8I3P8B5

Identifier: GO:0031490
Parent terms: is a DNA binding; is a chromatin binding
Child terms with annotated genes: nucleosomal DNA binding (36); chromatin insulator sequence binding (1); chromatin loop anchoring activity (3)
